Organism: Homo sapiens
Source: Enrichr library Jensen TISSUES
Set type: genes or proteins expressed in a tissue or cell type
Resource: http://tissues.jensenlab.org/

Genes (17):
- AGPS (alkylglycerone phosphate synthase)
- CCT6B (chaperonin containing TCP1 subunit 6B)
- CENPT (centromere protein T)
- CENPW (centromere protein W)
- DCAF7 (DDB1 and CUL4 associated factor 7)
- EFTUD2 (elongation factor Tu GTP binding domain containing 2)
- EMD (emerin)
- PIGQ (phosphatidylinositol glycan anchor biosynthesis class Q)
- PPM1F (protein phosphatase, Mg2+/Mn2+ dependent 1F)
- PSMB1 (proteasome 20S subunit beta 1)
- RBPJL (recombination signal binding protein for immunoglobulin kappa J region like)
- SF3A3 (splicing factor 3a subunit 3)
- SPMAP2L (sperm microtubule associated protein 2 like)
- TSLIG2 (tRNA splicing ligase complex subunit 2)
- XK (X-linked Kx blood group antigen, Kell and VPS13A binding protein)
- ZNF830 (zinc finger protein 830)
- ZP3 (zona pellucida glycoprotein 3)

Gene set: Ovum
